Organism: Macaca mulatta
Source: Gene Ontology annotations
Aspect: cellular component
Evidence codes: IBA biological aspect of ancestor; IEA electronic annotation

Genes annotated directly (3):
- AKAP8L (A-kinase anchoring protein 8 like): located in, IEA | is active in, IBA
- AKAP8 (A-kinase anchoring protein 8): located in, IEA | is active in, IBA
- XPOT (exportin for tRNA): is active in, IBA

Genes annotated directly: located in, IEA (82):
MAEA, LMNA, NEFM, PRPF40A, LMNB1, PSPC1, HNRNPU, SMC1A, SPARC, PHB2, FIGN, MATR3, F7GPG9, HAT1, MORC2, CEBPB, NONO, DES, SFPQ, PRKCZ, ZNF703, STAG1, TGFB1I1, PRKCD, PAXIP1,
KIF4A, TENM1, RUVBL2, TEP1, SATB2, PHF5A, KIF4B, CENPF, GFI1, VIM, ALOX5, GHRHR, SNW1, GFI1B, ATXN1, CXXC1, LOC699292, SMC3, BASP1, PML, ZNF350, GMCL2, THOC1, GFAP, KRT8,
BLM, UHRF1, DNMT3A, NCOR2, RAD21, NUFIP1, PIAS4, MBD1, MEN1, CAD, GMCL1, PRPH, NUMA1, TP53, INA, OGG1, HLCS, ERCC8, ZNF326, SRPK1, HNRNPM, SATB1, KIN, CENPW, RUNX1T1,
DGKQ, STAG2, KAT8, NEFL, A0A5F8AMX2, CLIC4, ATN1

GO term: nuclear matrix
A dynamic, proteinaceous framework within the nucleus of eukaryotic cells, composed of proteins and RNA, that provides structural support for chromatin organization, gene regulation, and nuclear processes.
Identifier: GO:0016363
Synonyms: nucleoskeleton
Parent terms: is a cellular anatomical structure; part of nuclear lumen
